# NCIH2081 LUNG

Organism: Homo sapiens
Source: Enrichr library Cancer Cell Line Encyclopedia
Set type: genes highly expressed in a cancer cell line relative to other lines
Resource: https://portals.broadinstitute.org/ccle/home

Genes (321):
JHY TMEM35A ADGRB3 MICAL2 DISP1 LOC440356 NKX3-2 LINC00290 PCDHB9 LOC100506247 ISL1 POU6F1 PCYT1B CSMD3 KCNA1 LINC01122 CHGA MC4R CSRNP3 PLN AOC3 GABRB3 CBFA2T2 LOC100505920 DUSP26
HTR3A ARX UPF3B LOC729059 RUNDC3A KCNH5 PEX5L OR51E2 PENK RASSF9 GADD45G FSIP2 CYYR1 LOC100129617 LOC100507353 TMEM176A FAM222A MS4A8 MARCHF11 LOC100505518 GRIP1 LOC286467 SMOC1 KCNK3 STMN2
CLDN5 LOC643072 FUT9 KSR2 TAFA1 LOC283588 SV2B LOC100128590 LOC145837 HMGCLL1 NTS PCSK2 ABCC8 TAFA4 RMST SERTM1 HOXB5 DCAF4L1 TRMT9B RTN1 LOC728052 ADCYAP1 TMEM196 RAB3C LOC100379224
ERO1B HOXB4 ALDH8A1 POU4F2 SYT4 RAB3IP CCKBR ASCL1 DIRAS2 KHDRBS2 MMP26 GPM6A MAPT IMMP1L LINGO2 TAGLN3 PPFIA2 MCTP2 LOC100128554 FGF12 SLC38A11 TLL1 HDAC9 CACNA1A GNAO1
RNF183 KIF1A POU6F2 MEIOC SLC35D3 NOS1AP TCERG1L FAM3B SNTG2 FXYD6 UBE2QL1 CATSPERT TENM1 MYRFL CACNA1B RHOXF1 LOH12CR2 DCX INPPL1 KCNH7 B3GALT2 RBFOX1 DAZL ESRRG TAAR1
SCN2A SLC25A53 LOC100506245 GRIA4 KLHL41 GRK4 SRPK3 DCAF12L2 PGAM2 LOC100652954 ITIH2 NDST4 LRCH2 DOK6 CHODL TXLNB KCTD16 NEUROD1 SIX6 NALF1 CHM PAK3 RPS6KC1 DLX5 CRABP1
LOC100505683 CXXC4 TRIM9 PON1 LOC100652791 EPHA7 MCF2L2 XKR6 ZNF876P FAM131B ACTL6B RAB9B DDX25 NKX2-2 DCLK1 ABHD1 MEGF11 FAM161A SLC2A13 CADM2 ANKRD45 EPHA8 CTNND2 PABPC5 CDK5R2
LSAMP SEMA6D CPLX1 DACH2 LOC554206 ADGRL3 XCL1 PCDHB4 LHFPL4 POPDC1-AS1 LOC338817 LINC00261 MT3 NOL4 ACVR1C ADGRV1 INSM1 GAD2 LOC388780 LOC100506798 CRMP1 ZNF407 COPG2 SERGEF CRB1
ADAM21 KCNMB2 NKAIN2 PCSK1 MEAF6 LHFPL3 LOC100505483 RALYL STXBP5L ASTN1 ST8SIA5 CDKAL1 PLD5 KCNC1 BRINP1 CRTAC1 NYAP2 HEPACAM2 MAP3K13 SLC35F1 UNC80 SCG3 CTNNA2 HTR2C MESP1
CDH8 TAS2R8 SPOCK3 SVOP VWDE MYO3A RAPGEF4 SCAMP5 ST18 CCDC181 DNALI1 TIGD3 HCN3 GRIA2 ELAVL4 LOC389023 GUCY1B2 REEP1 SH3GL2 ELAVL2 DLX6 GLDN BEST3 GABRA5 DEUP1
PROX1 SCGN SRCIN1 AGR3 TAFA2 MIR7-3HG KCND2 SP8 LOC100506851 CACNA1C RPRM RIMKLA CLCN4 LOC100505794 LOC284648 TPPP3 LCT FAM227B AKAIN1 OTULINL TRPM8 LOC100506433 IPO9 SGIP1 EGFEM1P
LCN15 UNC79 MIAT MYT1L FGF14 ARF2P SCN3A CDIN1 MTURN ABLIM2 SEZ6 PCP4 PTPRO MDH1B PPDPFL SAXO5 GNG4 PLEKHG4B RUNDC3B GUSBP1 LMO3 NRXN1 DGKB KIF5C TAS2R10
GALR1 CEP112 LOC100130700 LOC100303728 CNTNAP2 RLN1 WDR17 LOC400604 CSMD1 DYNC1I1 GNGT1 ST8SIA3 NRSN1 RAB39A SLC18A1 UNC5A ALG13 FLRT1 LOC100505738 FLJ22184 CELF4
